Organism: Homo sapiens
Source: Harmonizome dataset GO Molecular Function Annotations 2025
Set type: molecular function
Association: gene-molecular function associations from curated gene annotations
Measurement: association by literature curation

Genes (9):
DHCR7, EPHX1, EPHX2, EPHX3, LTA4H, RNPEP, SH3D19, TMEM86A, TMEM86B

Gene set: ether hydrolase activity
Catalysis of the hydrolysis of an ether bond, -O-. (Gene Ontology, GO_0016803)
Link: http://amigo.geneontology.org/amigo/term/GO:0016803
